NCI-H446
Homo sapiens, Enrichr library DepMap WG CRISPR Screens Broad CellLines 2019

Set type: genes whose CRISPR knockout reduces the fitness of a cancer cell line
Resource: https://depmap.org/

Genes (364):
ZC3H13, ARID2, WDR83, NME6, TNS2, TP53BP1, MRPL46, BCAN, ANKRD11, KMT5A, CWC25, COG6, OST4, BRD8, ACHE, RPUSD4, DNAJC30, MZF1, SCNM1, ACAD9, ZNHIT1, TSC2, FBXW11, DARS2, OR2A1,
RNF223, MRM3, DPH2, VPS45, DLST, TPTE2, DPY30, H2AC18, MRPL37, PFDN4, AP4S1, DPPA5, NCOA4, LLPH, NFYA, TMED10, SLC30A9, NDUFB3, CHST4, RAB4A, TMEM240, FOSL2, RPIA, SLC16A1, PNISR,
NDUFS8, CHLSN, NDUFA9, COQ10A, CCDC106, VWA8, SPATS1, BPNT1, EPSTI1, AP1G2, TIPRL, PGBD2, SYVN1, MINDY1, UQCR10, SRRD, NDUFAF4, HNRNPCL1, TMEM41B, TBC1D29P, RAC3, RBX1, SPICE1, KRTCAP2, CARM1,
ARPP19, C22orf46P, HNRNPA2B1, ELOF1, USP19, NDUFS3, NUP50, TYMS, TEKT2, CCDC78, TPH2, CHTF18, VPS54, PEX26, SET, F2R, ABCG1, ARMC6, E2F3, MAPRE1, ENSA, TWF1, PDE12, BIRC6, ME2,
DVL1, OGDH, CD2BP2, FAM222A, GNG2, SLC26A8, UBIAD1, MTRFR, COA6, UMPS, DHX38, HK2, ASCC3, ACTR5, TAP1, WWTR1, ATF1, KRT17, RSAD1, VDAC1, VPS4B, ESPN, MTDH, LRRC73, ZPBP2,
HOXC4, COPS9, NGRN, WDR48, CYP27B1, SLBP, DPH1, UTP6, PRUNE1, NKX2-5, DPPA2, VPS36, DPM3, MAPK1IP1L, ZNF511, MRPS28, TLCD1, DAND5, LRATD2, SMUG1, VPS39, MRPL58, ABHD17A, ASPM, MYCBP,
DNAH10, PHF23, NPIPA5, NAIP, METTL23, MARCHF5, FOXO1, CDK8, NEMF, POLH, RAP2A, PRP4K, PARN, SLC2A1, FRG1, GTF2H2, RBSN, PMM2, MCRS1, ANXA9, MT2A, H4C15, RAB18, SETD1B, PRCC,
NDUFA5, KIF20A, CARS2, LAMB3, TIMMDC1, WHAMM, MGA, CCDC38, REEP1, RIF1, HNRNPA0, TMEM132D, FLII, MRPS2, PSPC1, NUBPL, HAPLN2, MSRB1, AAAS, STRA13, DERL2, GOLGA6L6, PAICS, NAA30, TRIP12,
PCNT, RPUSD3, ASB6, GFPT1, DPEP3, NUP37, PCM1, NDUFS1, THEM5, UAP1, TSACC, GOLGA6L10, ELAVL1, NDUFB7, ANKRD17, ODR4, PGM3, SLC12A8, CDK13, COX6A1, INPP5K, ATP2B4, DLK2, YWHAZ, XPOT,
ANP32E, PTDSS1, NSUN4, RBM27, PDCL3, KCTD10, GABPB2, MCTP1, MALSU1, HES3, THAP3, PEX1, NDUFB5, NDUFAF1, MRM2, UBE2Q1, H2BC18, PLEKHN1, C1orf74, EPC2, CR1L, TRAF2, NEMP2, TFDP2, PDCD6IP,
B4GALT3, MT1X, LTB4R, CCNT1, ARID4B, TDP2, TEPSIN, UBE2J2, BRAT1, GPI, VPS72, ARMH1, UCN, WBP4, CYP4F11, USP24, GLRX3, ZNF469, DDN, MON2, PFAS, POLE3, ARHGEF7, NDUFB9, COXFA4L2,
NOA1, PDS5A, TSSK4, TMEM242, CAND1, IMPDH1, CEP68, NFIB, MCAT, BLTP2, INHBE, TRNAU1AP, UXS1, H2BC21, CIT, CHP1, GPX8, NF2, MTRF1L, SUDS3, AMER2, MARCHF9, CERCAM, SMARCA5, CTRB2,
POLE4, H3-3B, CHD1, SLC39A10, VKORC1L1, NDUFS7, GNPNAT1, CCDC12, DSCC1, IKZF3, GPHRA, UBE2G2, COX18, NSD1, UCHL5, ZC3H11A, NDUFC2, VPS16, NDUFC1, NDUFB2, STN1, RANBP1, COQ5, TMEM82, SCNN1D,
ASF1A, CSNK1D, COX11, INO80B, RAB5C, DDX39B, CHRND, TBP, PTMA, NDUFV2, TAMALIN, EGLN2, HS6ST1, MATK, DDI2, VCPIP1, MRPL23, NOCT, SPTSSA, ASF1B, SLC6A12, SFTPB, ZNF335, ACLY, ACOT12,
MTERF4, PPP4R3A, CTU1, NDUFAF7, SLC4A7, HOXD13, B3GNT3, GTSE1, SUOX, ATIC, IRF2BP2, ACSL3, S100A11, ZBTB39
